Organism: Homo sapiens
Source: Rat Genome Database disease ontology annotations
Evidence codes: IAGP association of genotype and phenotype; ISS sequence or structural similarity

Genes annotated directly (3):
- CELSR1 (cadherin EGF LAG seven-pass G-type receptor 1): IAGP from ClinVar PMID:25741868
- FLT4 (fms related receptor tyrosine kinase 4): IAGP from ClinVar PMID:10835628; IAGP from ClinVar PMID:20301417; IAGP from ClinVar PMID:25741868; 1 more
- VEGFC (vascular endothelial growth factor C): ISS from MouseDO

Further genes annotated to more specific terms (17):
- ANGPT2 (angiopoietin 2)
- CALCRL (calcitonin receptor like receptor)
- COL5A1 (collagen type V alpha 1 chain)
- CREBBP (CREB binding lysine acetyltransferase)
- EPHB4 (EPH receptor B4)
- ERG (ETS transcription factor ERG)
- GHSR (growth hormone secretagogue receptor)
- GJA1 (gap junction protein alpha 1)
- GJC2 (gap junction protein gamma 2)
- MDFIC (MyoD family inhibitor domain containing)
- NF1 (neurofibromin 1)
- PIEZO1 (piezo type mechanosensitive ion channel component 1 (Er blood group))
- SENP7 (SUMO specific peptidase 7)
- SOS1 (SOS Ras/Rac guanine nucleotide exchange factor 1)
- TBX19 (T-box transcription factor 19)
- THSD1 (thrombospondin type 1 domain containing 1)
- TIE1 (tyrosine kinase with immunoglobulin like and EGF like domains 1)

Disease: hereditary lymphedema
A lymphedema commonly located in legs, caused_by congenital abnormalities in the lymphatic system.
Identifier: DOID:0050580
Synonyms: congenital familial lymphedema; congenital hereditary lymphedema; congenital hereditary lymphedemas; hereditary lymphedemas; PCL; primary congenital lymphedema
Parent terms: is a lymphedema; is a genetic disease
Child terms with annotated genes: hereditary lymphedema IC (1); hereditary lymphedema ID (1); hereditary lymphedema IA (9); hereditary lymphedema I (2); central conducting lymphatic anomaly (2); Lymphatic Malformation 10 (1); lymphatic malformation 6 (2); Lymphatic Malformation 12 (1); Lymphatic Malformation 11 (1); Lymphatic Malformation 14 (1); Lymphatic Malformation 8 (1); Lymphatic Malformation 13 (1); Lymphatic Malformation 9 (1)
